Organism: Homo sapiens
Source: Harmonizome dataset DisGeNET Gene-Disease Associations
Set type: disease
Association: gene-disease associations curated from genetic association studies
Measurement: genetic association by data aggregation from genome-wide association and other genetic association studies

Genes (110):
AAAS, ACLY, ACOT7, ACTA1, ACTB, ACTBL2, ACTG1, ACTG2, ALB, APOE, APP, ATAD1, ATF4, ATF6, ATG5, ATG7, BACE1, BACE2, BTNL2, CAPN3, CAV1, CD47, CFDP1, CNBP, CRISP2,
CRYAB, CST3, CTSB, CXCL10, CXCL11, CXCL9, CXCR3, CXCR4, DCTN4, DDIT3, DEFB103A, DEFB103B, DNAH8, DYSF, EIF4G2, ELK1, FHL5, FST, FYCO1, GEMIN4, GNE, GSN, GTF2H1, H1-0, H2AX,
HLA-B, HLA-DRB1, HLA-DRB3, HNRNPA1, HNRNPA2B1, HSPA5, IGFALS, IL1B, ISYNA1, KCNH4, KCNH8, KHDRBS1, LAMP2, LMNA, MAPT, MASP1, MOAP1, MST1, MST1R, MSTN, MYH2, NBR1, NF1, NFKB2, NMS,
NOS2, NOTCH4, NT5C1A, NUP62, OPTN, PHF1, POTEF, POTEM, PRNP, PRSS55, PSEN1, PSMD2, RBM45, SERPINA3, SHOC2, SOD1, SPZ1, SQSTM1, TARDBP, TCP1, TGM2, THBS1, TIMP1, TLR3, TLR4,
TLR9, TOMM40, TREX1, TTR, TUBA1A, TUBA1B, UBB, VCP, XBP1, ZFAND1

Set: Inclusion Body Myopathy
Link: https://www.disgenet.org/browser/0/1/0/C0751713
